Gene set: Peptidase S8, subtilisin-related
Species: Homo sapiens
Database: Harmonizome dataset InterPro Predicted Protein Domain Annotations
Link: https://www.ebi.ac.uk/interpro/entry/IPR015500
Set type: protein domain
Association: protein-protein domain associations by sequence similarity to domain signatures
Measurement: association by computational motif search

Genes (10):
FURIN, MBTPS1, PCSK1, PCSK2, PCSK4, PCSK5, PCSK6, PCSK7, PCSK9, TPP2
